GOBP_NEGATIVE_REGULATION_OF_ACUTE_INFLAMMATORY_RESPONSE
Homo sapiens, MSigDB 2026.2.Hs, GO biological process

negative regulation of acute inflammatory response

Exact source: GO:0002674

Members (10):
MIR302E, INS, NPY, SELENOS, APCS, NLRP3, GSTP1, ADORA1, NPY5R, FCGR2B
